GO term: membrane raft organization
Species: Mus musculus
Database: Gene Ontology annotations
Description: A process that is carried out at the cellular level which results in the assembly, arrangement of constituent parts, or disassembly of membrane rafts, small (10-200 nm), heterogeneous, highly dynamic, sterol- and sphingolipid-enriched membrane domains that compartmentalize cellular processes.
Identifier: GO:0031579
Synonyms: lipid raft organization; membrane raft organisation
Parent terms: is a membrane organization
Child terms with annotated genes: membrane raft assembly (14); membrane raft distribution (5); plasma membrane raft organization (12)
Aspect: biological process
Evidence codes: IEA electronic annotation; IMP mutant phenotype; ISO sequence orthology; ISS sequence or structural similarity

Genes annotated directly (6):
- Cav3 (caveolin 3): acts upstream of or within, IMP (occurs in cell of skeletal muscle; occurs in skeletal muscle tissue) PMID:11259414; IMP (occurs in cell of skeletal muscle; occurs in skeletal muscle tissue) PMID:14600260
- Dlg1 (discs large MAGUK scaffold protein 1): acts upstream of or within, IMP (occurs in T cell) PMID:15699074
- Myadm (myeloid-associated differentiation marker): involved in, IEA; ISO
- Npc1 (NPC intracellular cholesterol transporter 1): involved in, IEA; ISO
- Pmp22 (peripheral myelin protein 22): acts upstream of or within, IMP PMID:17971504
- Ppt1 (palmitoyl-protein thioesterase 1): involved in, ISS; ISO

Further genes annotated to more specific terms (21):
Abca7, Anxa2, Cav1, Cav2, Clec2i, Cln3, Col6a1, Dock2, Emp2, Fa2h, Flot1, Ilk, Iqgap1, Lat, Lrch4, Naxe, Pacsin2, Ptprc, Rftn1, S100a10, Yjefn3
